Organism: Homo sapiens
Source: Harmonizome dataset TargetScan Predicted Nonconserved microRNA Targets
Set type: microRNA
Association: target gene-microRNA associations predicted using nonconserved miRNA seed sequences
Measurement: association by computational motif search

Genes (486):
ARHGEF38 NOD1 CEP76 ACTR8 KDM4C GAPT NFIL3 SAMD5 RND2 EBI3 KCNAB2 IL13RA1 ZNF696 ZNF510 PDE6A PTPN18 HSPA1L DNAAF6 KLHL5 H3-5 C20orf202 ZNF737 PROSER2 MSTO1 GCA
PTAR1 CCL18 ACAA2 AIF1L AKR7A2 WEE1 MDH1B ST14 IGLON5 SPTBN1 SLC26A11 CRB1 AARD NKX3-1 FOXL1 TCEA1 SUSD1 DAP3 FAM133A MYPN LY6G5B DMKN OIT3 TMC7 RBM4
TMEM87A UTP25 ZNF449 ZNF84 XKRY APCDD1L BAX ARHGAP21 BRAP PRR23A ETV3L ARHGAP42 EFCAB5 XKRYP7 PROCR ZNF627 ZBED10P TYW1 PTER ZNF470 DYNLT1 TTC3 TCAIM MPL CTU1
CIART ZNF577 DHX32 DISC1 CEBPE ERP27 TDRP POT1 DBF4B MAGEA10 M1AP FBLN1 USH2A TSEN34 C14orf93 ADAMTS16 MANBAL ORMDL3 NOL9 ARRDC5 GTPBP2 NEK1 TACR1 ZNF20 SPATA9
GARIN1A TLR8 WDR36 PROZ ABITRAM MBD1 PNO1 CDC50A TMTC2 DPY19L4 SP100 LRRN4CL LRRC27 SLU7 SLC5A9 SPOUT1 PPIL4 ARMC3 DMTF1 ELP6 PON2 CYP4F2 ZNF569 TOMM22 COX8A
LRAT OTULIN CPLX3 C1QTNF7 DHTKD1 MMP19 VPS18 PCTP GJA3 ZC3H13 MYCT1 SYNM CLDN18 IFNA1 COPB2 MAGEB16 KLHL7 SDR39U1 GIMAP8 LIX1 FBXO30 TPM1 PLD6 KRT83 PTPRJ
DTNA MED13L POLR1F COL3A1 GPR39 SIRPB1 TRIM34 RBM15B GPD1 DNAH5 TBC1D1 IL17RA PLEKHJ1 TYRP1 FRG2 ZNF329 GAPVD1 STAM SNX21 PTCD2 OLA1 CR1 BRSK2 TAAR5 SLC12A6
ANKRD49 RNF103 MCCC2 WIF1 IBSP NAP1L2 FADD HEMK2 GLRX XIRP1 ARHGAP28 MLYCD TMEM50A FANCA EXOSC8 NMD3 TRIM6-TRIM34 PCF11 ARL15 PBXIP1 UNC50 ANKDD1A CASP8 SLC12A4 ERCC1
RND3 TEX2 SIGLEC6 FEZF1 TSPAN6 TJP2 TMEM150C UNC45B SLC39A7 RBPMS2 FNDC7 ZNF860 LACC1 DCP2 MEGF6 DPH6 SLC49A4 RCOR3 NETO2 APH1B CHKA ANHX GBGT1 IRF4 VCAN
CCR9 ZNF444 PTPRQ MCOLN3 G0S2 LUM ZBTB14 NOTCH2NLA RNF207 EXD1 IL6R TSFM STK3 TTC17 MRPL12 RUNDC3A DCK RARB RARS1 ENPEP COL23A1 TAF1C ASPH OBI1 ZCCHC7
SREK1 ZNF850 RHOT2 NPAT CREG2 TPPP ZG16 TMOD2 GABPB2 GMPPB TBCC GOT2 PCNX1 GAD2 BAGE TPH2 RAB27A CCN4 WASL DTX3L ZNF705A SH3GL3 SSX2 ANXA8 TM4SF20
MME ERP29 TNFAIP8L2-SCNM1 TMEM161B SOCS5 TRAF6 SSH1 UBA6 ANKRD40 KIR3DS1 CDK1 SCNM1 ERLIN2 ANXA8L1 CYP2C9 ROR1 TIAL1 SLC7A1 ANKS6 CASQ2 RBBP6 ADH7 SSX2B IFT57 GAD1
ZSCAN12 APOL2 TNFRSF10D CYP3A4 ADGRF2P DEF8 RIC3 ZNF140 BMF RASL12 SPATA31D3 MTRF1L ANGPT2 CYLD GBP3 CIDEA C22orf39 KIAA1191 CHML FBXO17 USP47 TUSC3 CLP1 FRG2C PGGT1B
ECE1 DPYS IL16 AQP4 PAICS OSBPL2 IFRD1 SRSF6 SAPCD2 FCRL2 LTBP1 DSC2 HMGCLL1 SNRPE XYLT1 HMBOX1 ZDHHC15 FAR1 AAGAB PTPN6 TRAPPC4 PARK7 GPKOW COLGALT2 CLDN22
DAD1 HLA-B RPL37 SUMF1 SLC22A2 SLC36A1 BATF2 BMPER AIG1 ZNF488 NANOG SEC61A1 LHPP THAP12 TNS3 CREB1 MPIG6B HUS1 GIPC2 LCA5 ATG2A SPATA2L SCAMP1 VSIG1 STOM
VPS13A PSG4 PABIR2 TBX3 DPH3 CDKN2A MSX2 YIPF1 TATDN2 LINGO4 PSG1 SKA3 NUSAP1 TTC39C BTN3A2 SLC25A40 ZNF816-ZNF321P TFAP2A ZNF500 S100A7A GTPBP10 PPP2R3A CXCL1 MAP3K8 DAPP1
OXA1L MEGF8 RSL1D1 RBFA BYSL LHFPL3 PIGT RB1 NTNG1 PFKM VSIG10 FBXW2 RPUSD1 CSE1L ALG1 LRRC1 CDK17 RMI1 PTPN4 MLKL FCAR GRIP1 SMPD4 ZC3HAV1 MYCL
GPR35 ADGRG5 PPFIBP2 PPIP5K2 CILK1 IKZF3 MYO1H RASSF7 CEND1 ADH5 GPAT3 DUSP18 WDR33 TLCD3A RYR3 USB1 CDH6 CTSK GJD3 SRP9 CASKIN2 PSG7 SLA LSMEM1 RALGAPA1
LOC100507462 GPR156 SLC38A3 BUB3 ZNF528 NRG1 CREB5 ZNF780B COX7B FBXL22 MED15 CISD2 SLC38A10 MS4A2 FLAD1 POLA1 SLC7A5 PSG8 KCTD16 MCM9 CLEC1A WTAP CLRN3 TRDMT1 GUCD1
DDIT4L CYP4F3 CD276 TRIM55 CTPS2 TMC1 SLC9A9 GYS1 CCNT2 RBM33 RO60

Set: hsa-miR-128
Link: http://www.targetscan.org/cgi-bin/targetscan/vert_70/targetscan.cgi?mirg=hsa-miR-128
